Organism: Dictyostelium discoideum
Source: Gene Ontology annotations
Aspect: cellular component
Evidence codes: IBA biological aspect of ancestor

Genes annotated directly (2):
- DDB_G0279213 (hypothetical protein): part of, IBA
- DG1104 (DmX-like protein): part of, IBA

GO term: RAVE complex
A multisubunit complex that in Saccharomyces is composed of three subunits, Rav1p, Rav2p and Skp1p. Acts transiently to catalyze assembly of cytoplasmic V1, with membrane embedded V0 to form the V-ATPase holoenzyme.
Identifier: GO:0043291
Parent terms: is a protein-containing complex; part of cytoplasm
